Organism: Homo sapiens
Source: Gene Ontology annotations
Aspect: molecular function
Evidence codes: IEA electronic annotation

Genes annotated directly (1):
- UGT3A2 (UDP glycosyltransferase family 3 member A2): enables, IEA

GO term: flavanone 7-O-beta-glucosyltransferase activity
Catalysis of the reaction: a flavanone + UDP-D-glucose = a flavanone 7-O-beta-D-glucoside + UDP.
Identifier: GO:0047243
Parent terms: is a UDP-glucosyltransferase activity
